PMC10300303-BLOODA ADV-2022-008762-mmc1.pdf-164-MITF MITF
Homo sapiens, Enrichr library Rummagene transcription factors

Study: PMC10300303
Set type: gene sets mined from supplementary tables of open-access papers
Resource: https://rummagene.com/

Genes (32):
AGT AR BIRC3 CCNA1 CDKN2A COL4A1 FOS GNG4 GNG7 GSTM2 GSTT1 HFE HGF HOXA3 HOXA6 HOXB2 HOXB3 HOXB4 HOXB5 HOXB6 HOXB7 HOXB8 HOXB9 IL15RA JUN
LPAR1 PMAIP1 PTCH1 PTGS2 VEGFA WNT10A WNT10B
